Priapism
Homo sapiens, Enrichr library Rare Diseases AutoRIF ARCHS4 Predictions

Set type: genes associated with a disease
Resource: https://amp.pharm.mssm.edu/geneshot/

Genes (200):
TNS3, GYS2, ITIH4, RP4-608O15.3, C6, ISY1-RAB43, PAH, ACOX2, SERPINA4, APOC4-APOC2, ITIH2, C1RL, FMO5, PRODH2, SDS, AGXT, HP, SERPINC1, F11, ACAA1, HRG, UROC1, TF, TNFRSF1A, C4B,
HPR, SERPIND1, MBL2, C8B, HGFAC, CFHR3, AOX1, TGFBR2, A1CF, F9, SLC22A1, SLC22A7, HAO2, SERPINA11, ITIH1, CFH, ADH1A, LRP10, GLUD1, MAT1A, ALB, EHHADH, RBP5, CYP2D6, HGD,
NR1H4, SDF4, LAMP1, TBC1D2B, FGB, CYP2E1, TDO2, CFHR5, ACSM5, PCK2, UGT2B10, KHNYN, ANO6, CYP8B1, BHMT, ORM1, NR1I2, C2, GLYCTK, FURIN, CFI, FMO3, C4A, FGG, OAF,
ADH1B, NDST1, TGOLN2, CTSA, UGT1A4, ARG1, ACSM2A, NAGLU, VTN, KNG1, OTC, CYP4A11, ADH6, POR, FGA, SNTB1, BHMT2, MTND4P20, UGT2B7, ATRN, FTCD, SLC12A4, ABCG8, PXDC1, CYP27A1,
C8A, H6PD, TMEM127, SLC25A47, HSD17B6, C1S, GJB1, SERPING1, IL13RA1, ORM2, RRBP1, CYP4F2, GLYAT, APOC1, F5, PROS1, ASGR2, SAA4, SERPINA1, C3, APOH, TMT1A, FGL1, BAAT, CYP2C8,
AKR1C4, APOC2, TAT, STOM, UGT2B4, ALDH4A1, MST1P2, G6PC1, A2M, PROC, ADH4, TMBIM1, TLN1, F2, ACOT12, CYP4A22, CFHR4, PC, ACSM2B, SERPINF2, RP5-966M1.6, CFHR2, DPYS, EPHX1, C4BPA,
SLC2A2, C9, HPD, PLG, INHBC, APOF, HPN, AMDHD1, ANG, CERS2, HAO1, GAA, APOA5, C1R, PON1, GBP7, ANGPTL3, SLC28A1, SLC38A3, ITIH3, TMPRSS6, APCS, AFM, AMBP, HPX,
SERPINA7, MGAT1, F13B, ABCB4, LRP1, AGT, PLGLB2, CYP2A6, CYP2C9, NUCB1, MST1, C3P1, CPB2, SLCO1B1, C5, CFB, F7, AGXT2, SELENOP, SEC16B, SLC39A14, APOC3, CES1, F12, ABCB11
